microRNA set: GO0006689 ganglioside catabolic process
Species: Homo sapiens
Database: miEAA, miRWalk GO mature

microRNAs (4):
hsa-miR-615-3p, hsa-miR-1229-3p, hsa-let-7a-5p, hsa-miR-26b-5p
